HCC1419
Homo sapiens, Enrichr library DepMap CRISPR GeneDependency CellLines 2023

Set type: genes whose CRISPR knockout reduces the fitness of a cancer cell line
Resource: https://depmap.org/

Genes (568):
UCKL1, SIX1, SPDEF, ZNF587, ZNF148, TPD52L2, SVBP, MAP3K11, DIABLO, NDUFB2, TUBB3, ANKHD1, GIP, RFWD3, BRCA1, SCO1, CHTF18, HCFC1R1, TLCD1, COX4I1, TAF13, ATG3, GLRX3, NDUFA8, STAG2,
NCOA6, RFXAP, OAZ1, PARP10, MRPL12, SLC4A7, SLC25A10, HS1BP3, MRPL9, WARS2, LIN9, PHC1, GPX8, RB1CC1, SAMD4B, EP300, TAF5L, LAGE3, CTTN, SDHB, HMBS, CCDC62, MRPL58, NDUFC1, SCNM1,
CCDC12, PCGF1, COASY, CYP26A1, FGFBP3, MIEN1, FDX1, MIDN, VPS36, NDUFB8, CHRAC1, TPK1, UBA6, WDR6, ARHGAP11A, PIK3CA, TAF6L, BTBD7, RAB5IF, PAGR1, LRRC8E, MED19, PPM1G, CPAMD8, MRPL18,
CNOT11, SETX, MZT2A, RCE1, TIPRL, DGKD, ARHGEF5, NDUFB4, TRNP1, C17orf58, RCOR1, SRSF9, ZNF417, H2AC7, WDR26, SOX2, KRTAP10-9, ZZZ3, NDUFAF3, PRCC, LSM12, GPAA1, TADA3, COQ10B, ATP5PO,
LSM14A, ESR1, EIF4E2, UBE2Z, TADA2A, OR2L5, CELF1, G3BP2, RSAD1, CERS2, MRPL51, CITED4, HOXC10, BARD1, DLST, ZNF217, TBX3, TRMT61B, SUZ12, RICTOR, HEXIM1, GOLGA6B, NAGPA, FBXL6, B4GAT1,
COX10, RPRD1B, SLIRP, DPM2, NDUFB11, FKBP1A, TMEM276, DNM3, DKK1, HOXC13, SP1, HSF1, CYC1, RELA, EHD1, ATXN10, PTBP1, TCAP, HARS2, CCDC87, ATP5MC1, RHOD, NASP, DIAPH3, CHMP4C,
NFE2L1, SLC39A10, EXOC8, ZBTB42, ZFX, RNF40, GNAS, ARF6, NUDT16L1, ATXN7L3B, MARCHF5, ATP23, GART, LCMT2, SGCA, AMBRA1, UEVLD, BIRC6, BLOC1S3, FANCF, NSMCE2, ATP5ME, CIT, FAM229A, NIPAL2,
USF2, HYCC2, RHBDF1, UGCG, BNIP3, FPGS, EIF3L, IDH3A, TSEN34, YME1L1, CLPB, UQCR11, C8orf76, PITPNB, OR5F1, RPUSD4, BCAS4, FAAP20, ZRANB1, ARPC2, SDHAF1, CLK2, RRAGA, SLC52A2, ERBB2,
MT1HL1, SLC6A8, ABHD11, NIPBL, RAB7A, CASC3, ZDHHC18, BIRC2, UBA5, RABIF, KCTD10, LDB1, MRPL17, QRICH1, ATP5MK, LIN54, APC, ARL4D, BBLN, UQCC3, STK3, UCHL5, FBLIM1, LEMD3, CENPX,
NFE2L3, TBC1D10C, IPPK, RAB4A, ZC3H13, JMJD6, SLC25A22, UQCRQ, LENG1, TCERG1, SMG8, BCAS3, SPAG4, COX6C, PABIR1, COPS9, LDLR, C8orf82, MEMO1, ATP5PF, NUP58, TFAP2C, SSX5, GCSH, UXS1,
H2AC25, GNG3, FAM168A, PNPO, NDUFAF4, NDUFV2, GSDMD, TSC22D2, SPTLC2, OR4K1, NDUFS1, DUSP4, CCDC71L, NMNAT1, MRPL19, SERF2, DBT, MDH2, MRPL16, MRPS15, RAB43, CTRB2, NAMPT, HDGFL2, DNAJA1,
TRIM9, UBE2K, PLEKHM1, NFKBIE, DPM3, SHARPIN, BRMS1, ECSIT, BCDIN3D, GLRX5, RARS2, CSH2, ASCC3, GSTM3, PIK3R4, CACNA1G, IMPDH2, PTMS, KLF16, TMEM44, F3, NFRKB, PRPF39, RAB11A, WDR48,
BET1, TIMMDC1, RABL2A, TTC7A, PYM1, NDUFA5, LY9, CTBP2, ARID4B, TAF1D, NDUFB6, TADA1, MRPS7, RHOB, TRPS1, SELENOW, BTAF1, TMEM242, CTNNA1, PRDX2, PC, MUS81, GOT2, STX4, PPP6R3,
H3-3B, MT1X, FAF2, MARCHF4, BCKDHB, FYRD1, GNG5, GLS, CDC25B, KAT7, MRPS18B, COXFA4, LST1, OR2T2, DDA1, HDAC4, APH1A, MCCD1, PPIH, CNOT2, BAMBI, CIC, NFATC2IP, ERBB3, OGA,
MRPL13, MRPL47, KCNC1, NDUFS2, H4C3, SMARCD1, PPP4R3A, PIAS1, TMEM167A, KPNA2, BAP1, RBM38, ECPAS, COX6B1, CHD8, EIF5AL1, KIF14, WASHC3, AURKAIP1, ZSWIM7, ZNF181, RMND1, EPC1, LYRM7, HOXB9,
SLC38A2, RHOA, PDE12, H2BC14, METTL15, RAB14, PCNX3, CDK13, BRD1, YEATS2, ZNF143, MICOS10, MRPL14, RAB6A, COA7, RAI1, DLD, ATG101, VPS16, SNRNP48, DLX3, RNF168, TOB1, OR1D5, AMY2A,
RBM15, DMAC1, METTL17, KIFBP, YWHAG, H2BC26, KIFC2, PIGH, CASS4, UMPS, TYW2, SACK1C, ALKBH7, RBM47, RPRD2, SOX4, CD7, AARD, UBE2O, MED10, HIGD2A, MANF, ADSS2, MINDY2, SCAND1,
TPRKB, ATP5MG, PSMG1, RTRAF, FOXO3, ID4, MFSD1, CHTOP, SLC3A2, NSMCE4A, BLTP2, ITGB5, LACTB, CCDC9, VPS39, MIB1, PFDN4, H3C4, MRPS6, TRIM45, GET4, H2AC8, COQ2, RHOC, KRAS,
AK2, XAGE3, MIX23, CNOT9, XKR8, UBAP2L, VPS53, DUXA, DAZL, NDUFA2, SLC2A1, OR6C6, MRPS28, CTXN1, PYURF, FADD, KMT2D, ADRM1, GATA3, BPNT1, RAB10, H3C7, ZNF511, ZACN, SLC25A38,
LIAS, LAMTOR4, OR4D1, B4GALT7, HAP1, TWF1, TOR1AIP2, COX11, RFK, SLC2A4RG, MRPL1, RNF139, ZGPAT, KMT5B, ANP32E, OR1E2, STXBP3, FAM50A, FOXA1, CHKA, NEUROD2, ADNP, FNDC10, MARCHF9, TFAP2A,
MOK, VPS29, ENTR1, COA5, INS, CA5A, COIL, ABHD2, AP3S1, CD276, UBR5, STEAP2, WIPF2, H1-2, TOR2A, AZIN1, AP1G1, SETD5, HAPSTR1, STARD3, GRK2, INTS10, FLII, EPOP, CCNF,
SLC4A1AP, CSDE1, KIAA1143, CS, SCYL1, MRPL48, LIMD2, MRPS30, NDUFA1, NXNL2, CAMLG, KHDC4, SYDE1, TECR, BECN1, NISCH, CNIH2, NDUFA6, PRRC2A, COX5B, MAP1LC3B, SNX32, ARHGAP27, LCE3A, NDUFS3,
LRRC45, RIN1, IST1, PROCA1, SLMAP, TFPT, VPS50, OVGP1, TBX2, UPF3A, NPBWR2, WAC, HECTD1, TBC1D28, RAC3, EIF5B, XYLT2, OR7G2
